Organism: Homo sapiens
Source: Enrichr library Jensen DISEASES
Set type: genes associated with a disease
Resource: http://diseases.jensenlab.org/

Genes (13):
DLAT, SLC2A1, SCP2, SUOX, SLC19A3, SLC25A1, ECHS1, SRSF5, HIBCH, PDHB, PC, NFU1, PDHX

Set: Pyruvate decarboxylase deficiency
